Organism: Homo sapiens
Source: DisGeNET, all sources
Class: Congenital Abnormality

Score 0.1 to 0.3 (25):
DLX5 DLX6 GLI3 HOXD13 KMT2A RAD21 WNT7A WNT10B SEM1 SMC1A TP63 BTRC SMC3 RECQL4 SF3B4 NIPBL DONSON MBTPS2 SETD5 HDAC8 CYP26B1 EPS15L1 SMOC1 PORCN ESCO2

Score below 0.1, mostly text-mined (1):
LMBR1

Disease: Absent finger
UMLS: C0728895
